Organism: Mus musculus
Source: Gene Ontology annotations
Aspect: biological process
Evidence codes: IMP mutant phenotype

Genes annotated directly (1):
- Ripor2 (RHO family interacting cell polarization regulator 2): involved in, IMP PMID:25588844

GO term: negative regulation of protein localization to cell leading edge
Any process that stops, prevents or reduces the frequency, rate or extent of protein localization to cell leading edge.
Identifier: GO:1905872
Synonyms: down regulation of protein localisation in cell leading edge; down regulation of protein localisation to cell leading edge; down regulation of protein localization in cell leading edge; down regulation of protein localization to cell leading edge; down-regulation of protein localisation in cell leading edge; down-regulation of protein localisation to cell leading edge
Parent terms: is a negative regulation of protein localization; is a regulation of protein localization to cell leading edge
Regulates: negatively regulates protein localization to cell leading edge
